KASH5 (Homo sapiens): relations recorded in curated interaction databases

KASH5 interacts with ABHD1 (IntAct/BioGRID) [PMID 25416956]; ADIPOQ (IntAct/BioGRID) [PMID 25416956, 25910212]; ANKRD46 (IntAct/BioGRID) [PMID 32296183]; ATF7 (IntAct/BioGRID) [PMID 25416956]; ATP6V1H (IntAct) [PMID 27107014]; BAG5 (IntAct/BioGRID) [PMID 25416956, 32296183]; BCL2L2 (IntAct/BioGRID) [PMID 25416956, 27107012, 32296183]; BCL2L2-PABPN1 (IntAct/BioGRID) [PMID 25416956, 27107012, 32296183]; BET1 (IntAct/BioGRID) [PMID 25416956, 32296183]; C14orf180 (IntAct/BioGRID) [PMID 32296183]; CCDC120 (IntAct/BioGRID) [PMID 32296183]; CCDC87 (IntAct/BioGRID/HPRD) [PMID 16189514]; CDC73 (IntAct/BioGRID) [PMID 25416956, 25910212]; CDKL3 (IntAct/BioGRID) [PMID 25416956]; CIB3 (IntAct/BioGRID) [PMID 25416956]; CLDN8 (IntAct/BioGRID) [PMID 25416956]; CMTM5 (IntAct/BioGRID) [PMID 32296183]; CRABP2 (IntAct/BioGRID) [PMID 25416956, 32296183]; CTXN3 (IntAct/BioGRID) [PMID 32296183]; CWF19L2 (IntAct/BioGRID) [PMID 32296183]; CXCL16 (BioGRID) [PMID 25416956]; CXCL9 (IntAct/BioGRID) [PMID 25416956]; CYBC1 (IntAct/BioGRID) [PMID 25416956, 32296183]; DERL1 (IntAct/BioGRID) [PMID 32296183]; DNAJC30 (IntAct/BioGRID) [PMID 32296183].
KASH5 interacts with EFNA5 (IntAct/BioGRID) [PMID 32296183]; EMD (IntAct/BioGRID) [PMID 25910212, 27107012, 32296183]; ESR2 (BioGRID) [PMID 29509190]; FAM161A (IntAct/BioGRID) [PMID 25416956]; FAM241B (IntAct/BioGRID) [PMID 32296183]; FAM50B (IntAct/BioGRID) [PMID 32296183]; FAM90A1 (IntAct/BioGRID) [PMID 25416956]; FATE1 (IntAct/BioGRID) [PMID 25416956, 32296183]; FIS1 (IntAct/BioGRID) [PMID 25416956]; FRA10AC1 (BioGRID) [PMID 25416956]; FTCD (IntAct/BioGRID) [PMID 25416956]; FXYD3 (IntAct/BioGRID) [PMID 32296183]; GABARAPL2 (IntAct/BioGRID) [PMID 25416956]; GALNT2 (IntAct/BioGRID) [PMID 25416956, 32296183]; GIMAP5 (IntAct/BioGRID) [PMID 32296183]; GOSR2 (IntAct/BioGRID) [PMID 25416956, 32296183]; GPATCH4 (IntAct/BioGRID) [PMID 25416956, 32296183]; GPR25 (IntAct/BioGRID) [PMID 25416956, 32296183]; HMOX1 (BioGRID) [PMID 25416956]; ITGAM (IntAct/BioGRID) [PMID 32296183]; ITM2B (IntAct/BioGRID) [PMID 25416956]; JAGN1 (IntAct/BioGRID) [PMID 25416956, 32296183]; KDM1A (IntAct/BioGRID) [PMID 23455924]; LARP1 (IntAct/BioGRID) [PMID 25416956]; LAT (IntAct/BioGRID) [PMID 27107012].
KASH5 interacts with LENG1 (IntAct/BioGRID) [PMID 25416956]; LHFPL5 (IntAct/BioGRID) [PMID 25416956, 25910212, 32296183]; LMNA (BioGRID) [PMID 24623722]; LRCH4 (IntAct/BioGRID) [PMID 32296183]; MALL (IntAct/BioGRID) [PMID 25416956]; MARCHF2 (IntAct/BioGRID) [PMID 25416956]; MFSD5 (IntAct/BioGRID) [PMID 25416956]; MMP14 (IntAct/BioGRID) [PMID 25416956]; MOSPD3 (IntAct/BioGRID) [PMID 32296183]; MS4A1 (IntAct/BioGRID) [PMID 25416956]; MTX2 (IntAct/BioGRID) [PMID 25416956, 32296183]; NRIP3 (IntAct/BioGRID) [PMID 25416956, 32296183]; NSG1 (IntAct/BioGRID) [PMID 25416956, 32296183]; NTAQ1 (IntAct/BioGRID) [PMID 27107012]; OLFM4 (IntAct/BioGRID) [PMID 25416956]; PDGFRA (IntAct/BioGRID) [PMID 25416956]; PGAP2 (IntAct/BioGRID) [PMID 32296183]; PGRMC1 (IntAct/BioGRID) [PMID 32296183]; PIGU (IntAct/BioGRID) [PMID 32296183]; PLP2 (IntAct/BioGRID) [PMID 25416956]; PLPP6 (IntAct/BioGRID) [PMID 32296183]; POMC (IntAct) [PMID 27107014]; PPP1R18 (IntAct/BioGRID) [PMID 25416956, 32296183]; RIPPLY2 (IntAct/BioGRID) [PMID 25416956, 27107012, 32296183]; RNF146 (IntAct/BioGRID) [PMID 25416956, 27107012, 32296183].
KASH5 interacts with RSPH14 (IntAct/BioGRID) [PMID 32296183]; RSRC2 (IntAct/BioGRID) [PMID 25416956]; RTP2 (IntAct/BioGRID) [PMID 25416956]; SENP2 (IntAct/BioGRID) [PMID 25416956, 32296183]; SERP2 (IntAct/BioGRID) [PMID 25416956, 32296183]; SGTA (IntAct/BioGRID) [PMID 25416956, 27107012, 32296183]; SHMT2 (IntAct/BioGRID) [PMID 27107012]; SLC30A2 (IntAct/BioGRID) [PMID 25416956, 25910212, 32296183]; SLC35B4 (IntAct/BioGRID) [PMID 32296183]; SLC41A1 (IntAct/BioGRID) [PMID 32296183]; SLC41A2 (IntAct/BioGRID) [PMID 25416956, 32296183]; SLC5A4 (IntAct/BioGRID) [PMID 32296183]; SLN (IntAct/BioGRID) [PMID 25416956]; SMCO4 (IntAct/BioGRID) [PMID 25416956]; SNAP47 (IntAct/BioGRID) [PMID 32296183]; STBD1 (IntAct/BioGRID) [PMID 25416956]; STX12 (IntAct/BioGRID) [PMID 32296183]; STX5 (IntAct/BioGRID) [PMID 25416956, 32296183]; SUN1 (IntAct) [PMID 33393904]; SUN2 (IntAct) [PMID 33058875, 33393904]; TCF25 (IntAct/BioGRID) [PMID 25416956]; TMEM11 (IntAct/BioGRID) [PMID 27107012, 32296183]; TMEM147 (IntAct/BioGRID) [PMID 32296183]; TMEM14C (IntAct/BioGRID) [PMID 25416956]; TMEM19 (IntAct/BioGRID) [PMID 32296183].
KASH5 interacts with TMEM199 (IntAct/BioGRID) [PMID 25416956]; TMEM41A (IntAct/BioGRID) [PMID 25416956]; TMEM86A (IntAct/BioGRID) [PMID 32296183]; TMPRSS4 (IntAct/BioGRID) [PMID 25416956]; TNF (IntAct/BioGRID) [PMID 32296183]; TRAF3IP3 (IntAct/BioGRID) [PMID 25416956, 32296183]; TRARG1 (BioGRID) [PMID 32296183]; TSHZ3 (IntAct/BioGRID) [PMID 25416956]; TTC23 (IntAct/BioGRID) [PMID 32296183]; UPK1B (IntAct/BioGRID) [PMID 25416956, 32296183]; UPK2 (IntAct/BioGRID) [PMID 25416956]; VAMP1 (IntAct/BioGRID) [PMID 25416956]; VAMP2 (IntAct/BioGRID) [PMID 32296183]; VAMP4 (IntAct/BioGRID) [PMID 25416956]; VTI1B (IntAct/BioGRID) [PMID 32296183]; ZC2HC1C (IntAct/BioGRID) [PMID 32296183]; ZFPL1 (IntAct/BioGRID) [PMID 32296183]; ZNF250 (IntAct/BioGRID) [PMID 25416956].
KASH5 is in a complex with SUN1 (IntAct) [PMID 14681455, 33393904]; SUN2 (IntAct) [PMID 14681455, 22632968, 33393904].